# SCF ubiquitin ligase complex

Organism: Caenorhabditis elegans
Source: Gene Ontology annotations
Aspect: cellular component
Evidence codes: IBA biological aspect of ancestor; IDA direct assay; IEA electronic annotation; IPI physical interaction

A ubiquitin ligase complex in which a cullin from the Cul1 subfamily and a RING domain protein form the catalytic core; substrate specificity is conferred by a Skp1 adaptor and an F-box protein. SCF complexes are involved in targeting proteins for degradation by the proteasome. The best characterized complexes are those from yeast and mammals (with core subunits named Cdc53/Cul1, Rbx1/Hrt1/Roc1).

Genes annotated directly (6):
- skr-10 (Skp1-related protein): part of, IPI with cul-1 PMID:11864567
- skr-1 (Skp1-related protein): part of, IDA PMID:15208641
- cul-1 (Cullin-1): part of, IDA PMID:15208641; IBA; IEA
- fsn-1 (F-box/SPRY domain-containing protein 1): part of, IDA PMID:15208641; IBA; IEA
- skr-2 (Skp1-related protein): part of, IPI with cul-1 PMID:11864567
- rpm-1 (E3 ubiquitin-protein ligase rpm-1): part of, IDA PMID:15208641

Genes annotated directly: part of, IBA (16):
C14B1.3 cks-1 cul-2 cul-5 cul-6 fbxl-1 fbxl-3 lin-23 mfb-1 skpt-1 spsb-1 spsb-2 T01E8.1 Y50D7A.1 Y53G8AR.8 Y71G12B.27

Identifier: GO:0019005
Synonyms: CDL1 complex; CRL1 complex; Cul1-RING ubiquitin ligase complex; cullin-RING ligase 1; SCF complex; Skp1/Cul1/F-box protein complex
Parent terms: is a cullin-RING ubiquitin ligase complex
